PMC8440634-41598 2021 97115 MOESM1 ESM.docx-0-PGR PGR
Homo sapiens, Enrichr library Rummagene transcription factors

Study: PMC8440634
Set type: gene sets mined from supplementary tables of open-access papers
Resource: https://rummagene.com/

Genes (23):
- CCNB1 (cyclin B1)
- CHUK (component of inhibitor of nuclear factor kappa B kinase complex)
- COL1A1 (collagen type I alpha 1 chain)
- COL3A1 (collagen type III alpha 1 chain)
- E2F2 (E2F transcription factor 2)
- EPHX1 (epoxide hydrolase 1)
- FOS (Fos proto-oncogene, AP-1 transcription factor subunit)
- HSP90AA1 (heat shock protein 90 alpha family class A member 1)
- HSP90AA4P (heat shock protein 90 alpha family class A member 4, pseudogene)
- IKBKB (inhibitor of nuclear factor kappa B kinase subunit beta)
- IL1A (interleukin 1 alpha)
- MAP2K4 (mitogen-activated protein kinase kinase 4)
- MCL1 (MCL1 apoptosis regulator, BCL2 family member)
- ODC1 (ornithine decarboxylase 1)
- PRKCA (protein kinase C alpha)
- PRSS1 (serine protease 1)
- PRSS2 (serine protease 2)
- PRSS3 (serine protease 3)
- PRSS3P2 (PRSS3 pseudogene 2)
- ROCK1 (Rho associated coiled-coil containing protein kinase 1)
- RXRA (retinoid X receptor alpha)
- SERPINE1 (serpin family E member 1)
- SOD1 (superoxide dismutase 1)
